Organism: Escherichia coli K-12
Source: Gene Ontology annotations
Aspect: molecular function
Evidence codes: IBA biological aspect of ancestor; IDA direct assay; IEA electronic annotation

Genes annotated directly (1):
- metE (cobalamin-independent homocysteine transmethylase): enables, IDA PMID:4904482; IEA; IBA

GO term: 5-methyltetrahydropteroyltriglutamate-homocysteine S-methyltransferase activity
Catalysis of the reaction: 5-methyltetrahydropteroyltri-L-glutamate + L-homocysteine = L-methionine + tetrahydropteroyltri-L-glutamate.
Identifier: GO:0003871
Synonyms: cobalamin-independent methionine synthase activity
Parent terms: is a S-methyltransferase activity
